# junctional epidermolysis bullosa with pyloric atresia

Organism: Homo sapiens
Source: DISEASES (Jensen lab), knowledge channel; confidence from 1 to 5

A junctional epidermolysis bullosa characterized by generalized blistering at birth with congenital atresia of the pylorus and rarely of other portions of the gastrointestinal tract and that has material basis in mutations in the ITGB4 or ITGA6 genes.

Genes annotated directly (3):
- PLEC (plectin): confidence 5, MedlinePlus
- ITGB4 (integrin subunit beta 4): confidence 5, MedlinePlus
- ITGA6 (integrin subunit alpha 6): confidence 5, MedlinePlus

Identifier: DOID:0060733
Synonyms: aplasia cutis congenita with gastrointestinal atresia; Carmi syndrome; EB-PA; EB-PA-ACC; epidermolysis bullosa junctionalis with pyloric atresia; epidermolysis bullosa with pyloric atresia
Parent terms: is a autosomal recessive disease; is a ectodermal dysplasia; is a junctional epidermolysis bullosa
